Organism: Mus musculus
Source: miEAA, GO Annotations indirect mature

microRNAs (35):
mmu-let-7b-5p, mmu-miR-101a-3p, mmu-miR-139-5p, mmu-miR-146a-3p, mmu-miR-146a-5p, mmu-miR-146b-5p, mmu-miR-149-5p, mmu-miR-150-5p, mmu-miR-155-5p, mmu-miR-15a-5p, mmu-miR-181a-5p, mmu-miR-182-5p, mmu-miR-185-5p, mmu-miR-199a-3p, mmu-miR-214-3p, mmu-miR-26b-5p, mmu-miR-29b-1-5p, mmu-miR-329-3p, mmu-miR-340-5p, mmu-miR-342-5p, mmu-miR-3473a, mmu-miR-34a-3p, mmu-miR-34a-5p, mmu-miR-34c-5p, mmu-miR-362-3p,
mmu-miR-380-3p, mmu-miR-466i-3p, mmu-miR-615-5p, mmu-miR-684, mmu-miR-709, mmu-miR-712-5p, mmu-miR-741-3p, mmu-miR-758-3p, mmu-miR-882, mmu-miR-9-5p

microRNA set: anagen (GO:0042640)
